Organism: Homo sapiens
Source: Harmonizome dataset GeneRIF Biological Term Annotations
Set type: biological term
Association: gene-biological term associations from literature-supported statements describing functions of genes
Measurement: association by literature curation

Genes (328):
SIRT3, CHRNA3, IGF2, MIR31, IL1A, ALOX15, HSF1, IL22, PTEN, MVK, KRT2, ID2, OR2AT4, RORA, LAMA3, SLC3A2, CDK6, ERBB2, ADRB2, KPRP, S100A8, JUNB, CHRM3, P2RY2, BIRC5,
PRKCD, CEBPD, IL20, FGFR2, ADAM12, GRIN1, CYP2S1, ATP2A2, NQO1, PLCG1, MYC, CASK, HSD11B2, TNF, DEFB1, NCOA3, NGFR, TRPC6, REST, SERPINB13, LAMC2, ELF5, IVL, NRP1, FAS,
HRH1, DST, TIMP1, FLG, ITGB4, SLC2A1, RALA, PTK2B, SPTAN1, CEBPA, FLNA, MCL1, CDK4, PPARG, ADAM17, ITGA1, IL17A, CXCR4, GSK3A, ABCG2, PPARD, CDKN2A, RBPJ, CHRNA7, CFL1,
ILK, TGFA, MIR125B1, JUP, MMP1, RHOB, MAP3K12, TP73, SUMO2, GRHL2, PTN, PTGS2, MMP9, TRIM16, PRKD3, ABCA12, JAG1, TGM1, CCND3, COL17A1, PLAAT4, FASLG, SREBF1, KRT6A, ROCK2,
MMP28, CDH1, COL3A1, ABHD5, NOX1, SFN, SERPINB4, MAML1, ITGA3, COL1A1, FGF10, PTGER1, CALCA, PTK2, TSG101, KLF4, TERT, STAT3, GJA1, IL22RA1, CTSB, S100A2, PDGFB, P2RX5, ALOX12,
CASP14, MAP3K7, DELEC1, SOCS3, TP53, HSP90AA2P, MIR27B, POU2F3, AR, CAV1, HIF1A, TP63, CTNND1, CCHCR1, CTTN, HAL, CD44, RIPK4, NFE2L2, CDH13, SDR16C5, BMI1, POMC, PLAU, NOS2,
ST14, GDF15, GJB6, AQP3, DEFB4A, IL1B, CSNK2A1, ABCC4, PADI3, FOSL1, RB1, DNAJA3, PIK3R1, WNT5A, VTN, EGFR, ITGB1, TLR4, P2RX7, S100A9, NOTCH1, MAGEB2, CXCL12, EGR1, LRP1,
FOXN1, HRAS, HGF, ERBIN, HDAC2, FOXO3, TRPC1, IL17C, SUMO1, MEP1A, TNFSF12, EPHB2, GNGT1, LEP, TGFBI, IL24, TMPRSS15, CLIC4, MIR146A, ADIPOQ, TRPC4, TRAIP, GSK3B, HRH4, SLURP1,
GATA3, IGF1, TRPA1, CEBPB, S100A11, MAPK14, CCND2, SEMA3A, TRIM32, TRPV3, MMP21, SPP1, EEF1A1, IL7, KRT10, CASP8, DEFB103B, HSPB1, RND3, RCHY1, CRABP1, ADAM10, MED1, IGF1R, ITGA6,
GRIN2C, CKAP4, HIF1AN, TNFSF18, CDKN1B, SNAI2, TLR3, CASR, CD14, BCL2, TLR2, IFNG, EGF, KLF9, MIR203A, PANX1, ABCB1, RHOA, THBD, PRSS3, CCN2, NR1H2, BAX, PIAS4, KRTDAP,
RAC1, LOX, LCE2B, FOXO1, STX4, FADD, DSC3, TGFB1, NNAT, IRF6, ROCK1, EREG, ATM, CYLD, LAMB3, DSG3, ADD1, SIRT2, VHL, NFKB1, MET, MMP2, DCN, ALDOA, MYBL2,
RSPO2, CCL20, WIF1, PANX3, DDX5, SUMO3, IGFBP5, SQSTM1, IL13, DSG2, DSG1, SP1, HBEGF, IL4, CAMP, DSP, LYNX1, IL31, CDKN1A, DCTN1, KAT2B, JUND, DEGS2, AKT2, KLK1,
OVOL2, GNB1, SPINK9, PNPLA4, VDR, PKN1, MIR21, RMDN3, AREG, CD1D, F2R, CTNNB1, PRKCA, EDN1, FGF7, NOX4, SDC1, CEACAM1, JUN, ITGA5, IL1R1, CHUK, MAPK13, MEP1B, KRT16,
COL6A1, LGALS3, CCND1

Set: keratinocyte
Skin cell, of the keratinized layer of epidermis: its characteristic intermediate filament protein is cytokeratin. A cell of the stratum spinosum of the epidermis. (BRENDA Tissue and Enzyme Source Ontology, BTO_0000667)
